Factor: NKX2-1 (NK2 homeobox 1) (part 2 of 6)
Species: Homo sapiens
Database: GTRD 20.06
Method: at least one ChIP-seq meta-cluster of the factor in the promoter, -1000 to +100 bp from the transcription start site

Bound genes, continued:
CD164, CD207, CD22, CD24, CD244, CD27-AS1, CD274, CD276, CD2AP, CD2BP2, CD300LG, CD302, CD320, CD46, CD53, CD55, CD59, CD63, CD63-AS1, CD68, CD70, CD81, CD82, CD8A, CD9,
CD99L2, CD99P1, CDA, CDADC1, CDC123, CDC14A, CDC14B, CDC16, CDC20, CDC20-DT, CDC20B, CDC23, CDC25A, CDC25B, CDC25C, CDC26, CDC27, CDC34, CDC37L1, CDC37L1-DT, CDC40, CDC42, CDC42BPA, CDC42EP1, CDC42EP3,
CDC42EP4, CDC42SE1, CDC45, CDC50A, CDC50B, CDC5L, CDC6, CDC7, CDC73, CDCA2, CDCA3, CDCA4, CDCA4P1, CDCA5, CDCA7L, CDCA8, CDH1, CDH10, CDH11, CDH12, CDH13-AS2, CDH15, CDH16, CDH18, CDH2,
CDH22, CDH24, CDH26, CDH3, CDH3-AS1, CDH8, CDH8-AS1, CDH9, CDHR2, CDHR3, CDIN1, CDIPT, CDIPTOSP, CDK1, CDK11A, CDK11B, CDK12, CDK13, CDK14, CDK15, CDK16, CDK17, CDK18, CDK19, CDK2,
CDK2AP1, CDK2AP2, CDK3, CDK4, CDK5, CDK5R2, CDK5RAP1, CDK5RAP2, CDK5RAP3, CDK6, CDK6-AS1, CDK7, CDK8, CDK9, CDKAL1, CDKL1, CDKL3, CDKL4, CDKL5, CDKN1A, CDKN1B, CDKN2A, CDKN2AIP, CDKN2B, CDKN2B-AS1,
CDKN2C, CDKN3, CDON, CDPF1, CDRT4, CDS1, CDS2, CDT1, CDV3, CDYL, CEACAM1, CEACAM19, CEACAM5, CEACAM6, CEACAM7, CEBPB, CEBPB-AS1, CEBPZ, CEBPZOS, CECR2, CECR3, CEL, CELF1, CELF3, CELF6,
CELSR1, CELSR2, CELSR3, CEMIP, CEMIP2, CEMP1, CENATAC, CENPA, CENPC, CENPE, CENPF, CENPH, CENPI, CENPL, CENPM, CENPN, CENPO, CENPP, CENPQ, CENPS, CENPS-CORT, CENPT, CENPU, CENPW, CENPX,
CEP104, CEP112, CEP120, CEP126, CEP128, CEP131, CEP135, CEP15, CEP152, CEP164, CEP170, CEP192, CEP192P1, CEP20, CEP250, CEP290, CEP295, CEP350, CEP41, CEP43, CEP44, CEP55, CEP57, CEP57L1, CEP63,
CEP70, CEP72, CEP78, CEP83, CEP83-DT, CEP85, CEP85L, CEP89, CEP95, CEP97, CEPT1, CER1, CERK, CERS2, CERS4, CERS5, CERS6, CERT1, CES3, CES4A, CES5A, CFAP119, CFAP126, CFAP141, CFAP20,
CFAP206, CFAP20DC, CFAP210, CFAP251, CFAP276, CFAP298, CFAP298-TCP10L, CFAP299, CFAP36, CFAP410, CFAP418, CFAP44, CFAP45, CFAP52, CFAP54, CFAP57, CFAP58, CFAP58-DT, CFAP61, CFAP65-AS1, CFAP68, CFAP69, CFAP70, CFAP73, CFAP74,
CFAP91, CFAP92, CFAP95, CFAP95-DT, CFAP96, CFB, CFDP1, CFL1, CFL1P1, CFL2, CFLAR, CFLAR-AS1, CFP, CFTR-AS1, CFTR-AS2, CGA, CGAS, CGB2, CGGBP1, CGN, CGNL1, CGREF1, CGRRF1, CHAC1, CHAC2,
CHAF1A, CHAF1B, CHAMP1, CHCHD10, CHCHD2, CHCHD3, CHCHD4, CHCHD4P5, CHCHD5, CHCHD6, CHCT1, CHD1, CHD1L, CHD2, CHD3, CHD4, CHD6, CHD7, CHD8, CHD9, CHD9NB, CHEK1, CHEK2, CHFR, CHI3L1,
CHI3L2, CHIA, CHIC1, CHILL1, CHIT1, CHKA, CHLSN, CHM, CHMP1B, CHMP2A, CHMP2B, CHMP3, CHMP4A, CHMP4B, CHMP4C, CHMP5, CHMP7, CHN1, CHN2, CHORDC1, CHP1, CHPF, CHPF2, CHRAC1, CHRM1-AS1,
CHRM4, CHRNA1, CHRNA3, CHRNA4, CHRNA5, CHRNA6, CHRNA9, CHRNB1, CHRNB2, CHROMR, CHST10, CHST11, CHST15, CHST7, CHSY1, CHTF18, CHTOP, CHUK, CHURC1, CHURC1-FNTB, CIAO1, CIAO2A, CIAO3, CIAPIN1, CIART,
CIB2, CIB4, CIBAR1-DT, CIC, CIDEB, CIDEC, CIDECP1, CIMAP3, CIMIP6, CINP, CIP2A, CIPC, CIRBP, CIRSR, CISD2, CIT, CITED1, CITED2, CITED4, CIZ1, CKAP2, CKAP2L, CKAP4, CKAP5, CKB,
CKLF, CKLF-CMTM1, CKMT2-AS1, CKS1B, CKS2, CLASP1, CLASP2, CLASRP, CLCC1, CLCF1, CLCN3, CLCN3P1, CLCN4, CLCN5, CLCN6, CLCNKB, CLDN10, CLDN10-AS1, CLDN11, CLDN12, CLDN14-AS1, CLDN16, CLDN2, CLDN22, CLDN3,
CLDN4, CLDN5, CLDN6, CLDN7, CLDN8, CLDN9, CLDND1, CLEC16A, CLEC20A, CLEC2B, CLEC2D, CLEC4OP, CLEC7A, CLHC1, CLIC1, CLIC2, CLIC3, CLIC4, CLINT1, CLIP1, CLIP4, CLK1, CLK2, CLK3, CLK4,
CLMP, CLN3, CLN5, CLN6, CLN8, CLN8-AS1, CLNK, CLNS1A, CLP1, CLPB, CLPP, CLPTM1, CLPTM1L, CLPX, CLSPN, CLSTN3, CLTA, CLTB, CLTC, CLTCL1, CLTRN, CLU, CLUH, CLUL1, CLVS1,
CLVS2, CLYBL, CLYBL-AS2, CMAHP, CMAS, CMC1, CMC2, CMKLR2, CMPK1, CMPK2, CMTM3, CMTM6, CMTM7, CMTR1, CMTR2, CNBD2, CNBP, CNDP2, CNEP1R1, CNGA1, CNGA3, CNGA4, CNIH2, CNIH3, CNIH4,
CNKSR1, CNKSR3, CNN1, CNNM2, CNNM4, CNOT1, CNOT10, CNOT11, CNOT12, CNOT2, CNOT3, CNOT4, CNOT6, CNOT6L, CNOT7, CNOT8, CNOT9, CNP, CNPPD1, CNPY2, CNPY3, CNPY4, CNR1, CNR2, CNST,
CNTD1, CNTLN, CNTN1, CNTN4, CNTNAP1, CNTNAP2, CNTRL, CNTROB, COA1, COA3, COA4, COA5, COA6, COA6-AS1, COASY, COBLL1, COG1, COG2, COG3, COG4, COG5, COG7, COG8, COIL, COL12A1,
COL14A1, COL16A1, COL17A1, COL19A1, COL1A1, COL21A1, COL22A1, COL23A1, COL24A1, COL27A1, COL28A1, COL4A2, COL4A3, COL4A5, COL4A6, COL6A4P1, COL6A5, COL7A1, COL8A1, COL9A2, COL9A3, COLCA1, COLEC11, COLGALT1, COLQ,
COMMD1, COMMD10, COMMD2, COMMD3, COMMD3-BMI1, COMMD4, COMMD5, COMMD6, COMMD7, COMMD8, COMMD9, COMT, COMTD1, COP1, COPA, COPB1, COPB2, COPB2-DT, COPE, COPG2, COPS2, COPS3, COPS4, COPS5, COPS7A,
COPS7B, COPS8, COPS8-DT, COPS9, COPZ1, COPZ2, COQ10A, COQ10B, COQ3, COQ4, COQ5, COQ6, COQ7, COQ7-DT, COQ8A, COQ8B, COQ9, CORIN-AS1, CORO1A, CORO1C, CORO2A, CORO6, CORO7, COSMOC, COTL1,
COX10, COX10-DT, COX11, COX14, COX16, COX17, COX18, COX4I1, COX5A, COX5B, COX6A1, COX6B1, COX6B2, COX6C, COX6CP7, COX7A2, COX7A2L, COX7B, COX8A, COXFA4, COXFA4L2, CP, CPA3, CPA4, CPAMD8,
CPAP, CPB2-AS1, CPE, CPEB2-DT, CPEB3, CPEB4, CPED1, CPLANE2, CPM, CPNE1, CPNE2, CPNE4, CPNE6, CPNE8, CPOX, CPS1, CPSF1, CPSF2, CPSF3, CPSF4, CPSF6, CPSF7, CPT1A, CPT1B, CPT2,
CPVL, CR559946.1, CRABP2, CRACDL, CRACR2A, CRACR2B, CRADD, CRAMP1, CRAT, CRB3, CREB1, CREB3, CREB3L1, CREB3L2, CREB3L2-AS1, CREB3L4, CREB5, CREBBP, CREBL2, CREBRF, CREBZF, CREG1, CREG2, CRELD1, CRELD2,
CREM, CRIP1, CRIP2, CRIP3, CRISP2, CRISP3, CRISPLD2, CRK, CRKL, CRLF1, CRLF2, CRLS1, CRNKL1, CROCC, CROCCP1, CROCCP2, CROT, CRPPA-AS1, CRTAC1, CRTAP, CRTC1, CRTC2, CRTC3, CRY1, CRY2,
CRYAB, CRYBA4, CRYBG1, CRYBG2, CRYGEP, CRYGS, CRYL1, CRYM, CRYZ, CRYZL1, CS, CSAD, CSDE1, CSE1L, CSE1L-DT, CSF1, CSF1R, CSF2, CSF2RA, CSF3, CSF3R, CSGALNACT1, CSGALNACT2, CSGALNACT2-DT, CSK,
CSKMT, CSMD2, CSNK1A1, CSNK1D, CSNK1E, CSNK1G1, CSNK1G2, CSNK1G3, CSNK2A1, CSNK2A2, CSNK2B, CSPG4, CSPP1, CSRNP2, CSRNP3, CSRP1, CSRP1-AS1, CST13P, CST2, CST6, CST9, CSTB, CSTF1, CSTF2, CSTF3,
CSTF3-DT, CSTPP1, CT62, CT66, CT69, CT75, CT83, CTB-30L5.1, CTBP2, CTBS, CTC1, CTDNEP1, CTDSP1, CTDSP2, CTDSPL, CTDSPL2, CTF1, CTH, CTHRC1, CTIF, CTLA4, CTNNA1, CTNNA1-AS1, CTNNA2, CTNNB1,
CTNNBIP1, CTNNBL1, CTNND1, CTNS, CTPS2, CTR9, CTRL, CTSA, CTSB, CTSD, CTSE, CTSH, CTSL, CTSO, CTSS, CTSV, CTTN, CTTNBP2, CTTNBP2NL, CTU1, CU104787.1, CUEDC1, CUEDC2, CUL2, CUL3,
CUL4A, CUL4B, CUL7, CUL9, CUTA, CUX1, CWC15, CWC25, CWC27, CWF19L1, CWF19L2, CXADR, CXCL16, CXCL17, CXCL2, CXCL3, CXCL8, CXCR1, CXCR3, CXCR6, CXorf38, CXorf58, CXorf65, CXXC1, CXXC4,
CXXC4-AS1, CXXC5, CYB561, CYB561D1, CYB5A, CYB5B, CYB5D1, CYB5D2, CYB5R1, CYB5R2, CYB5R3, CYB5R5, CYBA, CYBC1, CYCS, CYFIP1, CYFIP2, CYGB, CYLD, CYLD-AS1, CYP19A1, CYP1A1, CYP1B1, CYP1B1-AS1, CYP24A1,
CYP27A1, CYP27B1, CYP2AB1P, CYP2C18, CYP2R1, CYP2S1, CYP3A7, CYP46A1, CYP4B1, CYP4F22, CYP4F3, CYP51A1, CYP51A1-AS1, CYREN, CYRIB, CYSLTR2, CYSRT1, CYSTM1, CYTH1, CYTH2, CYTH3, CYTIP, CYTOR, CYYR1-AS1, CZIB,
CZIB-DT, DAAM1, DAB1, DAB2IP, DACH1, DAD1, DAG1, DAGLB, DALRD3, DANCR, DAND5, DAOA-AS1, DAP, DAP-DT, DAP3, DAPK2, DAPK3, DAPL1, DAPP1, DARS1, DARS1-AS1, DARS2, DAXX, DAZAP1, DAZAP2,
DBF4, DBF4B, DBH-AS1, DBI, DBIL5P, DBNL, DBP, DBT, DCAF1, DCAF10, DCAF11, DCAF12, DCAF13, DCAF15, DCAF16, DCAF17, DCAF4, DCAF5, DCAF6, DCAF7, DCAF8, DCAF8-DT, DCAKD, DCANP1, DCBLD1,
DCBLD2, DCDC1, DCDC2, DCDC2B, DCK, DCLK1, DCLK2, DCLRE1A, DCLRE1B, DCLRE1C, DCP1A, DCP1B, DCP2, DCPH1, DCST2, DCT, DCTN1, DCTN1-AS1, DCTN2, DCTN3, DCTN4, DCTN5, DCTN6, DCTN6-DT, DCTPP1,
DCUN1D3, DCUN1D4, DCUN1D5, DCXR, DCXR-DT, DDA1, DDAH1, DDAH2, DDB1, DDB2, DDC, DDC-AS1, DDHD2, DDI2, DDIAS, DDIT3, DDIT4, DDIT4-AS1, DDIT4L-AS1, DDOST, DDR1, DDRGK1, DDX1, DDX10, DDX11,
DDX11-AS1, DDX11L10, DDX11L2, DDX11L5, DDX17, DDX18, DDX18P2, DDX19A, DDX19A-DT, DDX19B, DDX21, DDX23, DDX24, DDX25, DDX27, DDX28, DDX39A, DDX39B, DDX39B-AS1, DDX39BP2, DDX3P2, DDX3X, DDX3Y, DDX41, DDX42,
DDX43, DDX46, DDX47, DDX49, DDX5, DDX50, DDX51, DDX54, DDX55, DDX56, DDX59, DDX6, DDX60, DDX60L, DEAF1, DECR1, DEDD, DEDD2, DEF6, DEFB1, DEFB135, DEGS1, DELE1, DENND10, DENND11,
DENND1B, DENND2B, DENND2C, DENND2D, DENND3, DENND3-AS1, DENND4A, DENND4B, DENND4C, DENND5A, DENND6A, DENND6A-DT, DENR, DEPDC1, DEPDC4, DEPDC5, DEPP1, DEPTOR, DERA, DERL2, DERL3, DESI1, DESI2, DET1, DEUP1,
DEXI, DFFA, DFFB, DGAT1, DGAT2L6, DGCR2, DGCR6L, DGCR8, DGKA, DGKB, DGKD, DGKE, DGKG, DGKH, DGKI, DGKQ, DGKZ, DGLUCY, DGUOK, DGUOK-AS1, DHDDS, DHFR, DHFR2, DHH, DHODH,
DHPS, DHRS12, DHRS13, DHRS3, DHRS4, DHRS4-AS1, DHRS4L2, DHRS7, DHRS7B, DHRS9, DHTKD1, DHX15, DHX16, DHX29, DHX30, DHX33, DHX34, DHX35, DHX36, DHX37, DHX38, DHX40, DHX57, DHX58, DHX8,
DHX9, DIABLO, DIAPH1, DIAPH1-AS1, DIAPH2, DIAPH2-AS1, DIAPH3, DICER1, DICER1-AS1, DIDO1, DIMT1, DIMT1P1, DIP2A, DIP2B, DIP2C, DIP2C-AS1, DIPK1A, DIPK1C, DIPK2A, DIRAS2, DIRC3, DIS3, DIS3L, DIS3L-AS1, DIS3L2,
DISC1, DISP3, DIXDC1, DKK1, DKK2, DKK3, DKKL1, DLAT, DLC1, DLEC1, DLEU1-AS1, DLEU2, DLG1, DLG2, DLG3, DLG4, DLG5, DLGAP1, DLGAP1-AS6, DLGAP4, DLGAP4-AS1, DLGAP5, DLK2, DLL1, DLST,
DLX4, DLX6, DMAC2, DMAC2L, DMAP1, DMBT1, DMKN, DMPK, DMRT2, DMTF1, DMTF1-AS1, DMWD, DMXL1, DMXL2, DNAAF1, DNAAF10, DNAAF3, DNAAF4, DNAAF4-CCPG1, DNAAF5, DNAH11, DNAH12, DNAH14, DNAH2, DNAH3,
DNAH6, DNAH7, DNAH9, DNAI1, DNAI3, DNAI7, DNAJA1, DNAJA1P4, DNAJA2, DNAJA2-DT, DNAJA4, DNAJB1, DNAJB11, DNAJB12, DNAJB13, DNAJB14, DNAJB2, DNAJB4, DNAJB5, DNAJB5-DT, DNAJB6, DNAJB9, DNAJC1, DNAJC10, DNAJC11,
DNAJC12, DNAJC14, DNAJC16, DNAJC17, DNAJC18, DNAJC19, DNAJC2, DNAJC21, DNAJC24, DNAJC25, DNAJC25-GNG10, DNAJC27, DNAJC27-AS1, DNAJC30, DNAJC4, DNAJC5, DNAJC5B, DNAJC6, DNAJC7, DNAJC8, DNAJC9, DNAJC9-AS1, DNAL1, DNAL4, DNALI1,
DNASE1, DNASE1L1, DNASE2, DNHD1, DNM1, DNM1L, DNM2, DNMBP, DNMBP-AS1, DNMT1, DNMT3A, DNMT3B, DNPEP, DNPEP-AS1, DNTTIP1, DNTTIP2, DOC2A, DOCK1, DOCK10, DOCK11, DOCK2, DOCK4, DOCK5, DOCK6, DOCK7,
DOCK7-DT, DOHH, DOK1, DOK6, DOK7, DOLPP1, DONSON, DOP1A, DOP1B, DORIP1, DOT1L, DPAGT1, DPCD, DPF2, DPF3, DPH1, DPH2, DPH3, DPH5, DPH5-DT, DPH6-DT, DPH7, DPM2, DPP10, DPP10-AS1,
DPP3, DPP4, DPP6, DPP8, DPP9, DPY19L1, DPY19L2, DPY19L2P3, DPY19L3, DPY19L3-DT, DPY19L4, DPY30, DPYD, DPYSL2, DQX1, DR1, DRAM1, DRAM2, DRAP1, DRC1, DRC10, DRC12, DRC2, DRC3, DRC4,
DRC7, DRC8, DRC9, DRG1, DRG2, DROSHA, DSC2, DSCAML1, DSCR9, DSE, DSEL, DSEL-AS1, DSG1-AS1, DSN1, DSP, DSP-AS1, DST, DSTN, DSTYK, DTD1, DTD2, DTHD1, DTL, DTNA, DTNBP1,
DTWD1, DTWD2, DTX3, DTX3L, DTX4, DTYMK, DUS1L, DUS2, DUS3L, DUSP1, DUSP10, DUSP11, DUSP12, DUSP13B, DUSP14, DUSP16, DUSP18, DUSP19, DUSP22, DUSP23, DUSP28, DUSP3, DUSP5, DUSP6, DUSP8,
DUSP9, DUT, DUT-AS1, DVL2, DVL3, DXO, DYM, DYNC1I1, DYNC1I2, DYNC1LI2, DYNC2H1, DYNC2I1, DYNC2I2, DYNC2LI1, DYNLL1, DYNLL2, DYNLL2-DT, DYNLRB1, DYNLT1, DYNLT2, DYNLT2B, DYNLT3, DYNLT4, DYRK1A, DYRK1B,
DYRK2, DYRK3, DYRK3-AS1, DYRK4, DYSF, DZANK1, DZIP3, E2F2, E2F3, E2F4, E2F5, E2F6, E4F1, EAF1, EAF2, EAPP, EARS2, EBAG9, EBF1, EBLN3P, EBNA1BP2, ECD, ECE1, ECE2, ECH1,
ECHDC2, ECI1, ECI1-AS1, ECM1, ECSIT, ECT2, EDA2R, EDC3, EDEM1, EDEM2, EDEM3, EDF1, EDIL3, EDN1, EDNRA, EDRF1, EDRF1-DT, EEA1, EED, EEF1A1, EEF1A1P23, EEF1A1P3, EEF1A1P45, EEF1A2, EEF1AKMT1,
EEF1AKMT2, EEF1AKMT3, EEF1B2, EEF1D, EEF1E1, EEF1G, EEF1GP3, EEF2, EEF2KMT, EEFSEC, EEIG2, EEPD1, EFCAB10, EFCAB11, EFCAB13, EFCAB14, EFCAB5, EFCAB6, EFCAB6-DT, EFCAB7, EFEMP1, EFEMP2, EFHB, EFHC1, EFHD1,
EFL1, EFNA1, EFNA3, EFNA4, EFNA4-EFNA3, EFNA5, EFNB1, EFR3B, EFTUD2, EGF, EGFLAM-AS1, EGFLAM-AS4, EGFR, EGILA, EGLN1, EGLN2, EGLN3, EGR3, EGR4, EHBP1, EHBP1L1, EHD1, EHD2, EHD3, EHD4,
EHF, EHHADH, EHMT1, EHMT2, EI24, EID1, EID2, EID2B, EID3, EIF1, EIF1AD, EIF1AX, EIF1AY, EIF1B, EIF2A, EIF2AK1, EIF2AK2, EIF2AK3, EIF2AK3-DT, EIF2AK4, EIF2B1, EIF2B2, EIF2B3, EIF2B4, EIF2B5,
EIF2D, EIF2S1, EIF2S2, EIF2S3, EIF3D, EIF3E, EIF3EP1, EIF3F, EIF3G, EIF3H, EIF3I, EIF3J, EIF3J-DT, EIF3K, EIF3L, EIF3M, EIF4A1, EIF4A2, EIF4A3, EIF4B, EIF4E, EIF4E1B, EIF4E2, EIF4EBP2, EIF4EBP3,
EIF4ENIF1, EIF4G1, EIF4G2, EIF4G3, EIF4H, EIF5, EIF5A, EIF5A2, EIF5B, EIF6, EIPR1, ELAC2, ELAPOR1, ELAPOR2, ELAVL2, ELAVL4, ELF1, ELF2, ELF3, ELF5, ELFN2, ELK1, ELK4, ELL, ELL2,
ELL3, ELMO1, ELMO2, ELMO3, ELMOD2, ELMOD3, ELN, ELOA2, ELOB, ELOC, ELOF1, ELOVL1, ELOVL4, ELOVL5, ELOVL6, ELOVL7, ELP1, ELP3, ELP4, ELP5, ELP6, EMB, EMC1, EMC1-AS1, EMC10,
EMC2, EMC4, EMC6, EMC7, EMC8, EMC9, EMCN, EMD, EME1, EMG1, EMG1-1, EML1, EML2, EML2-AS1, EML4-AS1, EML5, EML6, EMP1, EMP2, EMP3, EMSY, EMSY-DT, EMX1, ENAH, ENAHP1,
ENC1, ENDOG, ENDOV, ENGASE, ENHO, ENKD1, ENKUR, ENO1, ENO1-AS1, ENO3, ENOX2, ENPP2, ENPP3, ENPP4, ENPP5, ENSA, ENSG00000004866, ENSG00000064489, ENSG00000100101, ENSG00000111671, ENSG00000111780, ENSG00000111850, ENSG00000115239, ENSG00000116957, ENSG00000119812,
ENSG00000120341, ENSG00000120709, ENSG00000124224, ENSG00000124593, ENSG00000126861, ENSG00000130703, ENSG00000132204, ENSG00000133961, ENSG00000137843, ENSG00000139323, ENSG00000140650, ENSG00000141858, ENSG00000141979, ENSG00000144785, ENSG00000145075, ENSG00000145391, ENSG00000145979, ENSG00000146147, ENSG00000148362, ENSG00000151067, ENSG00000151327, ENSG00000152926, ENSG00000154874, ENSG00000156273, ENSG00000157306,
ENSG00000158169, ENSG00000158747, ENSG00000159216, ENSG00000162840, ENSG00000163156, ENSG00000164393, ENSG00000165121, ENSG00000166104, ENSG00000166272, ENSG00000166848, ENSG00000167774, ENSG00000167807, ENSG00000168852, ENSG00000169093, ENSG00000170919, ENSG00000171570, ENSG00000174840, ENSG00000176124, ENSG00000176222, ENSG00000176700, ENSG00000176857, ENSG00000176912, ENSG00000176933, ENSG00000176998, ENSG00000177337,
ENSG00000177738, ENSG00000177803, ENSG00000178457, ENSG00000178636, ENSG00000179082, ENSG00000179362, ENSG00000180071, ENSG00000180867, ENSG00000181135, ENSG00000181222, ENSG00000182109, ENSG00000182621, ENSG00000183308, ENSG00000184220, ENSG00000185168, ENSG00000186184, ENSG00000186301, ENSG00000186369, ENSG00000186448, ENSG00000186493, ENSG00000186854, ENSG00000188086, ENSG00000188185, ENSG00000188223, ENSG00000196096,
ENSG00000196295, ENSG00000196605, ENSG00000196741, ENSG00000196826, ENSG00000196933, ENSG00000196951, ENSG00000197099, ENSG00000197182, ENSG00000197536, ENSG00000197912, ENSG00000197943, ENSG00000198106, ENSG00000198211, ENSG00000198923, ENSG00000198948, ENSG00000200084, ENSG00000200570, ENSG00000201581, ENSG00000202216, ENSG00000202360, ENSG00000203441, ENSG00000203497, ENSG00000203546, ENSG00000203706, ENSG00000203709,
ENSG00000203761, ENSG00000203804, ENSG00000204055, ENSG00000204060, ENSG00000204422, ENSG00000204528, ENSG00000204709, ENSG00000204791, ENSG00000204860, ENSG00000205056, ENSG00000205464, ENSG00000205534, ENSG00000205622, ENSG00000205682, ENSG00000205794, ENSG00000206090, ENSG00000206120, ENSG00000206144, ENSG00000206417, ENSG00000206549, ENSG00000206828, ENSG00000212127, ENSG00000213026, ENSG00000213108, ENSG00000213128,
ENSG00000213160, ENSG00000213204, ENSG00000213228, ENSG00000213297, ENSG00000213310, ENSG00000213594, ENSG00000213735, ENSG00000213786, ENSG00000213871, ENSG00000213904, ENSG00000214106, ENSG00000214111, ENSG00000214121, ENSG00000214145, ENSG00000214347, ENSG00000214369, ENSG00000214439, ENSG00000214546, ENSG00000214584, ENSG00000214772, ENSG00000214900, ENSG00000215067, ENSG00000215110, ENSG00000215146, ENSG00000215154,
ENSG00000215158, ENSG00000215221, ENSG00000215296, ENSG00000215409, ENSG00000215838, ENSG00000215878, ENSG00000215905, ENSG00000216331, ENSG00000216360, ENSG00000216621, ENSG00000216775, ENSG00000217041, ENSG00000217195, ENSG00000217372, ENSG00000217488, ENSG00000217495, ENSG00000217643, ENSG00000217801, ENSG00000218018, ENSG00000218048, ENSG00000218586, ENSG00000218672, ENSG00000218757, ENSG00000218996, ENSG00000219619,
ENSG00000219653, ENSG00000219681, ENSG00000219682, ENSG00000219992, ENSG00000219993, ENSG00000220505, ENSG00000220804, ENSG00000221042, ENSG00000221990, ENSG00000222030, ENSG00000223039, ENSG00000223396, ENSG00000223398, ENSG00000223433, ENSG00000223458, ENSG00000223473, ENSG00000223478, ENSG00000223508, ENSG00000223559, ENSG00000223635, ENSG00000223650, ENSG00000223653, ENSG00000223725, ENSG00000223741, ENSG00000223745,
ENSG00000223768, ENSG00000223797, ENSG00000223815, ENSG00000223910, ENSG00000223965, ENSG00000223984, ENSG00000224031, ENSG00000224032, ENSG00000224043, ENSG00000224063, ENSG00000224078, ENSG00000224080, ENSG00000224093, ENSG00000224104, ENSG00000224128, ENSG00000224136, ENSG00000224157, ENSG00000224187, ENSG00000224207, ENSG00000224260, ENSG00000224311, ENSG00000224321, ENSG00000224358, ENSG00000224367, ENSG00000224372,
ENSG00000224407, ENSG00000224415, ENSG00000224441, ENSG00000224467, ENSG00000224505, ENSG00000224556, ENSG00000224579, ENSG00000224584, ENSG00000224614, ENSG00000224616, ENSG00000224647, ENSG00000224671, ENSG00000224680, ENSG00000224701, ENSG00000224758, ENSG00000224769, ENSG00000224786, ENSG00000224897, ENSG00000224968, ENSG00000225053, ENSG00000225173, ENSG00000225216, ENSG00000225329, ENSG00000225442, ENSG00000225506,
ENSG00000225511, ENSG00000225513, ENSG00000225642, ENSG00000225712, ENSG00000225727, ENSG00000225745, ENSG00000225746, ENSG00000225760, ENSG00000225795, ENSG00000225806, ENSG00000225914, ENSG00000225935, ENSG00000225969, ENSG00000225975, ENSG00000226074, ENSG00000226133, ENSG00000226149, ENSG00000226193, ENSG00000226200, ENSG00000226212, ENSG00000226213, ENSG00000226239, ENSG00000226261, ENSG00000226330, ENSG00000226386,
ENSG00000226419, ENSG00000226445, ENSG00000226455, ENSG00000226465, ENSG00000226510, ENSG00000226570, ENSG00000226580, ENSG00000226604, ENSG00000226652, ENSG00000226664, ENSG00000226702, ENSG00000226756, ENSG00000226773, ENSG00000226803, ENSG00000226819, ENSG00000226853, ENSG00000226856, ENSG00000226864, ENSG00000226912, ENSG00000226942, ENSG00000226944, ENSG00000226968, ENSG00000227014, ENSG00000227028, ENSG00000227036,
ENSG00000227038, ENSG00000227068, ENSG00000227080, ENSG00000227110, ENSG00000227177, ENSG00000227181, ENSG00000227198, ENSG00000227227, ENSG00000227236, ENSG00000227248, ENSG00000227262, ENSG00000227300, ENSG00000227379, ENSG00000227397, ENSG00000227406, ENSG00000227482, ENSG00000227486, ENSG00000227492, ENSG00000227540, ENSG00000227543, ENSG00000227589, ENSG00000227671, ENSG00000227702, ENSG00000227710, ENSG00000227722,
ENSG00000227755, ENSG00000227766, ENSG00000227773, ENSG00000227775, ENSG00000227790, ENSG00000227803, ENSG00000227813, ENSG00000227835, ENSG00000227838, ENSG00000227910, ENSG00000227946, ENSG00000227959, ENSG00000228015, ENSG00000228036, ENSG00000228065, ENSG00000228154, ENSG00000228159, ENSG00000228161, ENSG00000228175, ENSG00000228201, ENSG00000228242, ENSG00000228261, ENSG00000228265, ENSG00000228274, ENSG00000228288,
ENSG00000228322, ENSG00000228323, ENSG00000228327, ENSG00000228328, ENSG00000228340, ENSG00000228350, ENSG00000228393, ENSG00000228404, ENSG00000228432, ENSG00000228437, ENSG00000228481, ENSG00000228624, ENSG00000228667, ENSG00000228700, ENSG00000228737, ENSG00000228782, ENSG00000228801, ENSG00000228835, ENSG00000228839, ENSG00000228848, ENSG00000228903, ENSG00000228917, ENSG00000228928, ENSG00000228933, ENSG00000229007,
ENSG00000229015, ENSG00000229046, ENSG00000229143, ENSG00000229155, ENSG00000229167, ENSG00000229204, ENSG00000229282, ENSG00000229291, ENSG00000229334, ENSG00000229345, ENSG00000229388, ENSG00000229473, ENSG00000229539, ENSG00000229550, ENSG00000229582, ENSG00000229609, ENSG00000229625, ENSG00000229647, ENSG00000229666, ENSG00000229694, ENSG00000229715, ENSG00000229751, ENSG00000229766, ENSG00000229921, ENSG00000229922,
ENSG00000229931, ENSG00000229946, ENSG00000229970, ENSG00000229989, ENSG00000230056, ENSG00000230091, ENSG00000230098, ENSG00000230118, ENSG00000230140, ENSG00000230160, ENSG00000230165, ENSG00000230216, ENSG00000230295, ENSG00000230310, ENSG00000230385, ENSG00000230428, ENSG00000230434, ENSG00000230438, ENSG00000230457, ENSG00000230521, ENSG00000230530, ENSG00000230570, ENSG00000230593, ENSG00000230641, ENSG00000230658,
ENSG00000230710, ENSG00000230731, ENSG00000230866, ENSG00000230955, ENSG00000230992, ENSG00000231011, ENSG00000231031, ENSG00000231154, ENSG00000231160, ENSG00000231170, ENSG00000231294, ENSG00000231304, ENSG00000231409, ENSG00000231441, ENSG00000231468, ENSG00000231529, ENSG00000231653, ENSG00000231728, ENSG00000231764, ENSG00000231793, ENSG00000231802, ENSG00000231840, ENSG00000231856, ENSG00000231881, ENSG00000231991,
ENSG00000232022, ENSG00000232044, ENSG00000232065, ENSG00000232073, ENSG00000232104, ENSG00000232115, ENSG00000232117, ENSG00000232118, ENSG00000232208, ENSG00000232212, ENSG00000232298, ENSG00000232445, ENSG00000232559, ENSG00000232606, ENSG00000232608, ENSG00000232725, ENSG00000232739, ENSG00000232756, ENSG00000232848, ENSG00000232874, ENSG00000232903, ENSG00000232909, ENSG00000232928, ENSG00000233008, ENSG00000233098,
ENSG00000233108, ENSG00000233117, ENSG00000233170, ENSG00000233203, ENSG00000233246, ENSG00000233275, ENSG00000233333, ENSG00000233396, ENSG00000233482, ENSG00000233483, ENSG00000233487, ENSG00000233492, ENSG00000233509, ENSG00000233526, ENSG00000233529, ENSG00000233547, ENSG00000233583, ENSG00000233613, ENSG00000233639, ENSG00000233643, ENSG00000233644, ENSG00000233661, ENSG00000233664, ENSG00000233672, ENSG00000233674,
ENSG00000233691, ENSG00000233723, ENSG00000233730, ENSG00000233737, ENSG00000233747, ENSG00000233780, ENSG00000233792, ENSG00000233797, ENSG00000233806, ENSG00000233825, ENSG00000233836, ENSG00000233854, ENSG00000233858, ENSG00000233868, ENSG00000233885, ENSG00000233891, ENSG00000233943, ENSG00000233975, ENSG00000234060, ENSG00000234076, ENSG00000234091, ENSG00000234193, ENSG00000234261, ENSG00000234265, ENSG00000234323,
ENSG00000234350, ENSG00000234393, ENSG00000234494, ENSG00000234614, ENSG00000234678, ENSG00000234685, ENSG00000234690, ENSG00000234692, ENSG00000234695, ENSG00000234699, ENSG00000234773, ENSG00000234784, ENSG00000234800, ENSG00000234811, ENSG00000234819, ENSG00000234832, ENSG00000235021, ENSG00000235042, ENSG00000235044, ENSG00000235083, ENSG00000235102, ENSG00000235159, ENSG00000235214, ENSG00000235237, ENSG00000235285,
ENSG00000235286, ENSG00000235290, ENSG00000235354, ENSG00000235382, ENSG00000235408, ENSG00000235497, ENSG00000235513, ENSG00000235549, ENSG00000235586, ENSG00000235645, ENSG00000235647, ENSG00000235790, ENSG00000235811, ENSG00000235910, ENSG00000235924, ENSG00000236021, ENSG00000236068, ENSG00000236107, ENSG00000236187, ENSG00000236200, ENSG00000236244, ENSG00000236269, ENSG00000236307, ENSG00000236318, ENSG00000236347,
ENSG00000236352, ENSG00000236420, ENSG00000236445, ENSG00000236617, ENSG00000236677, ENSG00000236691, ENSG00000236711, ENSG00000236750, ENSG00000236751, ENSG00000236790, ENSG00000237004, ENSG00000237021, ENSG00000237027, ENSG00000237053, ENSG00000237054, ENSG00000237074, ENSG00000237092, ENSG00000237094, ENSG00000237126, ENSG00000237166, ENSG00000237274, ENSG00000237298, ENSG00000237352, ENSG00000237436, ENSG00000237557,
ENSG00000237620, ENSG00000237661, ENSG00000237663, ENSG00000237669, ENSG00000237784, ENSG00000237854, ENSG00000237864, ENSG00000237879, ENSG00000237892, ENSG00000237945, ENSG00000237978, ENSG00000237980, ENSG00000237987, ENSG00000238038, ENSG00000238045, ENSG00000238085, ENSG00000238123, ENSG00000238131, ENSG00000238165, ENSG00000238221, ENSG00000238266, ENSG00000238279, ENSG00000238287, ENSG00000238755, ENSG00000239332,
ENSG00000239405, ENSG00000239523, ENSG00000239556, ENSG00000239569, ENSG00000239626, ENSG00000239899, ENSG00000239926, ENSG00000239969, ENSG00000240050, ENSG00000240216, ENSG00000240231, ENSG00000240667, ENSG00000240673, ENSG00000240766, ENSG00000240790, ENSG00000241030, ENSG00000241098, ENSG00000241103, ENSG00000241143, ENSG00000241146, ENSG00000241257, ENSG00000241767, ENSG00000241859, ENSG00000241879, ENSG00000241907,
ENSG00000241985, ENSG00000241990, ENSG00000242073, ENSG00000242136, ENSG00000242147, ENSG00000242162, ENSG00000242242, ENSG00000242267, ENSG00000242337, ENSG00000242602, ENSG00000242770, ENSG00000242791, ENSG00000242850, ENSG00000243193, ENSG00000243243, ENSG00000243280, ENSG00000243300, ENSG00000243440, ENSG00000243491, ENSG00000243495, ENSG00000243498, ENSG00000243680, ENSG00000244036, ENSG00000244086, ENSG00000244167,
ENSG00000244193, ENSG00000244239, ENSG00000244358, ENSG00000244513, ENSG00000244541, ENSG00000244560, ENSG00000244573, ENSG00000244619, ENSG00000244668, ENSG00000244879, ENSG00000245059, ENSG00000245281, ENSG00000245322, ENSG00000245330, ENSG00000245468, ENSG00000245526, ENSG00000245552, ENSG00000245694, ENSG00000245750, ENSG00000245904, ENSG00000245910, ENSG00000245958, ENSG00000246250, ENSG00000246323, ENSG00000246334,
ENSG00000246560, ENSG00000246877, ENSG00000246889, ENSG00000246982, ENSG00000247134, ENSG00000247199, ENSG00000247317, ENSG00000247324, ENSG00000247570, ENSG00000247735, ENSG00000248092, ENSG00000248101, ENSG00000248121, ENSG00000248161, ENSG00000248222, ENSG00000248231, ENSG00000248275, ENSG00000248278, ENSG00000248423, ENSG00000248503, ENSG00000248538, ENSG00000248682, ENSG00000248693, ENSG00000248740, ENSG00000248794,
ENSG00000248807, ENSG00000248821, ENSG00000248846, ENSG00000248903, ENSG00000248909, ENSG00000248911, ENSG00000248925, ENSG00000248926, ENSG00000248928, ENSG00000248993, ENSG00000248996, ENSG00000249026, ENSG00000249069, ENSG00000249085, ENSG00000249096, ENSG00000249112, ENSG00000249237, ENSG00000249249, ENSG00000249266, ENSG00000249293, ENSG00000249312, ENSG00000249333, ENSG00000249359, ENSG00000249494, ENSG00000249495
